phosphatase binding
Xenopus tropicalis, Gene Ontology annotations

Binding to a phosphatase.

Identifier: GO:0019902
Parent terms: is a enzyme binding
Child terms with annotated genes: protein phosphatase binding (30)
Aspect: molecular function
Evidence codes: IBA biological aspect of ancestor; IEA electronic annotation; ISS sequence or structural similarity

Genes annotated directly (2):
- sh2d4a (SH2 domain containing 4A): enables, ISS
- spred1 (sprouty related, EVH1 domain containing 1): enables, ISS

Genes annotated directly: enables, IEA (4):
- ppp1r18 (protein phosphatase 1 regulatory subunit 18)
- ppp1r35 (protein phosphatase 1 regulatory subunit 35)
- ppp1r36 (protein phosphatase 1 regulatory subunit 36)
- tprn (taperin)

Genes annotated directly: enables, IBA (5):
ppp1r27, ppp3r1, saxo4, sfi1, trpc4ap

Further genes annotated to more specific terms (30):
- ankle2 (ankyrin repeat and LEM domain containing 2)
- arpp19 (cAMP regulated phosphoprotein 19kDa)
- cd22 (CD22 molecule)
- cdh5 (cadherin 5)
- ctnnb1 (catenin beta 1)
- ensa (endosulfine alpha)
- jup (junction plakoglobin)
- LOC100216114
- LOC100486900 (protein phosphatase 1 regulatory subunit 3D)
- mastl (microtubule associated serine/threonine kinase like)
- mtmr3 (myotubularin related protein 3)
- mtmr4 (myotubularin related protein 4)
- mtmr9 (myotubularin related protein 9)
- myo16 (myosin XVI)
- phactr4 (phosphatase and actin regulator 4)
- ppp1r10 (protein phosphatase 1 regulatory subunit 10)
- ppp1r11 (protein phosphatase 1 regulatory inhibitor subunit 11)
- ppp1r3a (protein phosphatase 1 regulatory subunit 3A)
- ppp1r3b (protein phosphatase 1 regulatory subunit 3B)
- ppp1r3c (protein phosphatase 1, regulatory (inhibitor) subunit 3C gene 1)
- ppp1r3c.2 (protein phosphatase 1 regulatory subunit 3C gene 2)
- ppp1r3d (protein phosphatase 1 regulatory subunit 3D)
- ppp1r3e (protein phosphatase 1 regulatory subunit 3E)
- ppp1r3g (protein phosphatase 1 regulatory subunit 3G)
- ppp6r1 (protein phosphatase 6 regulatory subunit 1)
- ppp6r2 (protein phosphatase 6 regulatory subunit 2)
- ppp6r3 (protein phosphatase 6 regulatory subunit 3)
- sh3rf2 (SH3 domain containing ring finger 2)
- styxl1 (serine/threonine/tyrosine interacting-like 1)
- XB5960519 (uncharacterized XB5960519)
